negative regulation of protein localization to nucleus (GO:1900181)
Rattus norvegicus, miEAA, GO Annotations indirect mature

microRNAs (8):
- rno-miR-138-5p
- rno-miR-140-5p
- rno-miR-195-5p
- rno-miR-200a-3p
- rno-miR-290
- rno-miR-34a-5p
- rno-miR-93-5p
- rno-miR-9a-5p
